hydrotropism
Arabidopsis thaliana, Gene Ontology annotations

Growth or movement in a sessile organism toward or away from water, as of the roots of a plant.

Identifier: GO:0010274
Parent terms: is a tropism
Aspect: biological process
Evidence codes: IBA biological aspect of ancestor; IEA electronic annotation; IMP mutant phenotype

Genes annotated directly (3):
- AT5G49665 (Zinc finger (C3HC4-type RING finger) family protein): acts upstream of or within, IMP PMID:12447533
- GN (sec7 domain-containing protein): involved in, IMP
- MIZ1 (MIZU-KUSSEI-like protein (Protein of unknown function, DUF617)): acts upstream of or within, IMP PMID:17360591 | involved in, IMP PMID:22285304; IEA; IBA

Genes annotated directly: involved in, IEA (11):
AT1G21050, AT1G76610, AT2G21990, AT2G22460, AT2G37880, AT3G25640, AT4G39610, AT5G06990, AT5G23100, AT5G42680, AT5G65340
